Organism: Homo sapiens
Source: Harmonizome dataset GeneSigDB Published Gene Signatures
Set type: PubMedID
Association: gene-PubMedID associations by PubMedID of publication reporting gene signature
Measurement: association by data aggregation

Genes (156):
ABCC10, ABHD2, ABTB2, AHNAK2, ALPG, ANKRD1, AP3S2, APOA1, APOBEC3G, ARC, ARTN, ATP11A, ATP5F1D, ATP6V0A1, BAP1, BAX, BBC3, BIK, CCHCR1, CDC34, CDH1, CDR2L, COPS2, CRABP2, CRYM,
CSF3, CTAG1B, CTSV, CYP4F2, DBP, DEPDC5, DGCR6, DHRS2, DKK1, DNM1, DUSP14, DUSP2, DUSP8, ECM1, EDA, ELK1, EMP1, ERI3, F2RL1, FABP6, FADS1, FBXO46, FCGR2A, FCHO1, FEZ1,
FGFR2, FLNC, FRAT2, FSTL3, FZR1, GALNS, GBA1, GCHFR, GDPD5, GPR161, H2AC17, H6PD, HMGCS1, HNRNPH2, HOMER1, HSF4, ICMT, IL2RB, IRF8, JAG1, KATNB1, KIF1C, KIF21B, KNTC1, KRT17,
LAMC2, LRRC15, LTB4R, LUZP1, MAGEA1, MAGEA4, MAGEA9, MAP1A, MAPK8IP1, MCM5, MED20, MICAL2, MMP10, MPP1, MSH5, MSLN, MSMO1, MSX2, MT3, NAB2, NFKB2, NGFR, NQO2, PADI2, PAIP2B,
PCDHGC3, PCK1, PDLIM7, PEG10, PFDN6, PICK1, PLD3, PLEC, PLEKHM1, PNMT, PPFIA1, PPFIA3, PRKACG, PRODH, PRPF40A, PSG11, RABGGTA, RBM38, RGS9, RHOB, RND1, RRAS, RRM2, SAC3D1, SAR1A,
SBF1, SCO2, SERPINB2, SERPINB9, SLC6A8, SMARCD3, SNX17, SPRR2D, STAT1, STK17B, STX16, STX1A, TAGLN3, TARBP2, TFR2, TFRC, THBS1, THBS2, TK1, TNNC1, TNNT1, TRAPPC6A, TRIM31, UBE2H, UBE3B,
UROS, VDR, WFS1, ZBED4, ZNF165, ZP3

Gene set: 15781621-Table1
Study: PMID:15781621
Link: http://genesigdb.org/genesigdb/signaturedetail.jsp?signatureId=15781621-Table1
